GBA3
Homo sapiens, Harmonizome dataset Pathway Commons Protein-Protein Interactions

glucosidase, beta, acid 3 (gene/pseudogene). The protein encoded by this gene is an enzyme that can hydrolyze several types of glycosides. This gene is a polymorphic pseudogene, with the most common allele being the functional allele that encodes the full-length protein. Some individuals, as represented by the reference genome allele, contain a single nucleotide polymorphism that results in a premature stop codon in the coding region, and therefore this allele is pseudogenic due to the failure to produce a functional full-length protein. Alternative splicing of this gene results in multiple transcript variants. [provided by RefSeq, Mar 2013] (NCBI Entrez Gene Database, 57733)

Link: http://www.ncbi.nlm.nih.gov/gene/57733
Set type: interacting protein
Association: protein-protein associations from low-throughput or high-throughput protein-protein interaction data
Measurement: association by data aggregation

Genes (2):
- PRKCSH (PRKCSH beta subunit of glucosidase II)
- UBC (ubiquitin C)
